NEK7
Homo sapiens, miEAA, miRTarBase mature

microRNAs (55):
hsa-miR-548z, hsa-miR-548d-3p, hsa-miR-548aq-3p, hsa-miR-548ad-5p, hsa-miR-548o-5p, hsa-miR-548w, hsa-miR-548am-3p, hsa-miR-548ae-3p, hsa-miR-4709-3p, hsa-miR-548c-5p, hsa-miR-548am-5p, hsa-miR-340-5p, hsa-miR-4635, hsa-miR-6748-5p, hsa-miR-548ae-5p, hsa-miR-4803, hsa-miR-548ab, hsa-miR-548aq-5p, hsa-miR-10a-5p, hsa-miR-548y, hsa-miR-548as-5p, hsa-miR-4296, hsa-miR-548i, hsa-miR-548ah-3p, hsa-miR-548aj-3p,
hsa-miR-6759-5p, hsa-miR-548j-5p, hsa-miR-10b-5p, hsa-miR-586, hsa-miR-559, hsa-miR-548j-3p, hsa-miR-548h-3p, hsa-miR-6507-5p, hsa-miR-548b-5p, hsa-miR-6793-5p, hsa-miR-548bb-5p, hsa-miR-101-3p, hsa-miR-5582-5p, hsa-miR-548ar-5p, hsa-miR-5692a, hsa-miR-3185, hsa-miR-548ay-5p, hsa-miR-548x-3p, hsa-miR-555, hsa-miR-4322, hsa-miR-548d-5p, hsa-miR-548au-5p, hsa-miR-548ac, hsa-miR-548ap-5p, hsa-miR-548bb-3p,
hsa-miR-548ak, hsa-miR-4265, hsa-miR-548h-5p, hsa-miR-548a-5p, hsa-miR-6796-5p
